Organism: Homo sapiens
Source: Gene Ontology annotations
Aspect: biological process
Evidence codes: IBA biological aspect of ancestor; IC inferred by curator; IDA direct assay; IEA electronic annotation; IMP mutant phenotype; ISS sequence or structural similarity

Genes annotated directly (16):
- ARAP1 (ArfGAP with RhoGAP domain, ankyrin repeat and PH domain 1): involved in, IMP PMID:11804590
- CCL21 (C-C motif chemokine ligand 21): involved in, IDA PMID:15569314
- CCR7 (C-C motif chemokine receptor 7): involved in, IC PMID:15569314
- CDC42 (cell division cycle 42): involved in, IMP (part of neuropilin signaling pathway; part of integrin-mediated signaling pathway) PMID:26051942; ISS; IEA
- DOCK11 (dedicator of cytokinesis 11): involved in, IMP PMID:37342957; ISS; IBA; IEA
- FNBP1L (formin binding protein 1 like): involved in, IDA PMID:20730103
- FSCN1 (fascin actin-bundling protein 1): involved in, IMP PMID:20137952; IDA PMID:21685497; IDA PMID:9571235; IEA
- MIEN1 (migration and invasion enhancer 1): involved in, IDA PMID:21628459; IBA
- MYO3A (myosin IIIA): involved in, IBA
- MYO3B (myosin IIIB): involved in, IBA
- NRP1 (neuropilin 1): involved in, IMP (part of neuropilin signaling pathway; part of integrin-mediated signaling pathway) PMID:26051942; IBA; IEA
- PALM (paralemmin): involved in, IDA PMID:14978216; IBA
- RALA (RAS like proto-oncogene A): involved in, IDA PMID:10051605
- RHOQ (ras homolog family member Q): involved in, IDA PMID:10445846
- RIPOR2 (RHO family interacting cell polarization regulator 2): involved in, IMP PMID:17150207
- ZMYND8 (zinc finger MYND-type containing 8): involved in, IEA

Genes annotated directly: involved in, ISS (6):
FMR1, NLGN1, TENM1, TENM2, TGFB3, WASL

Genes annotated directly: involved in, ISS; IEA (5):
- DPYSL3 (dihydropyrimidinase like 3)
- GPM6A (glycoprotein M6A)
- NEURL1 (neuralized E3 ubiquitin protein ligase 1)
- PIK3R1 (phosphoinositide-3-kinase regulatory subunit 1)
- PLPPR5 (phospholipid phosphatase related 5)

GO term: positive regulation of filopodium assembly
Any process that activates or increases the frequency, rate or extent of the assembly of a filopodium, a thin, stiff protrusion extended by the leading edge of a motile cell such as a crawling fibroblast or amoeba, or an axonal growth cone.
Identifier: GO:0051491
Synonyms: positive regulation of filopodia biosynthesis; positive regulation of filopodia formation; positive regulation of filopodium formation; up regulation of filopodium formation; up-regulation of filopodium formation; upregulation of filopodium formation
Parent terms: is a regulation of filopodium assembly; is a positive regulation of plasma membrane bounded cell projection assembly
Regulates: positively regulates filopodium assembly
